# hypermethioninemia

Organism: Homo sapiens
Source: Alliance of Genome Resources disease annotations
Evidence codes: IAGP association of genotype and phenotype

An amino acid metabolic disorder that involves an excess of the amino acid methionine, in the blood. This condition can occur when methionine is not broken down properly in the body.

Associated genes (1):
- MAT1A (methionine adenosyltransferase 1A): implicated, IAGP PMID:9042912; IAGP

Further genes annotated to more specific terms (3):
GNMT, ADK, AHCY

Identifier: DOID:0050544
Synonyms: deficiency of methionine adenosyltransferase; Hepatic Methionine Adenosyltransferase Deficiency; Hypermethioninemia, Isolated Persistent; MAT1A-RELATED CONDITION; MAT DEFICIENCY; MAT I/III DEFICIENCY
Parent terms: is a amino acid metabolic disorder
Child terms with annotated genes: glycine N-methyltransferase deficiency (1); hypermethioninemia due to adenosine kinase deficiency (1); hypermethioninemia with deficiency of S-adenosylhomocysteine hydrolase (1)
